Organism: Drosophila melanogaster
Source: FlyEnrichr library GO Cellular Component 2018
Set type: genes annotated to a Gene Ontology cellular component

Genes (11):
- BubR1 (Bub1-related kinase)
- Su(var)205 (Suppressor of variegation 205)
- Cenp-C (Centromeric protein-C)
- Sumo (Small ubiquitin like modifier)
- SA1 (Stromalin 1)
- lwr (lesswright)
- Bub1 (Bub1 kinase)
- aurB (aurora B)
- aurA (aurora A)
- mei-S332 (meiotic from via Salaria 332)
- cid (centromere identifier)

Gene list: condensed nuclear chromosome, centromeric region (GO:0000780)
